Organism: Homo sapiens
Source: Rat Genome Database disease ontology annotations
Evidence codes: IEP expression pattern

Genes annotated directly (1):
- CRP (C-reactive protein): disease progression, IEP PMID:22032882

Disease: otitis externa
An external ear disease that involves inflammation of the outer ear and ear canal. It can be caused by active bacterial or fungal infections.
Identifier: DOID:9463
Synonyms: external otitides; external otitis; swimmer's ear
Parent terms: is a external ear disease; is a Otitis
